Gene set: Negative Regulation of Immune System Process (GO:0002683)
Species: Homo sapiens
Database: Enrichr library GO Biological Process 2026
Set type: genes annotated to a Gene Ontology biological process
Resource: http://www.geneontology.org/

Genes (59):
- ACOD1 (aconitate decarboxylase 1)
- ADTRP (androgen dependent TFPI regulating protein)
- AMBP (alpha-1-microglobulin/bikunin precursor)
- APPL1 (adaptor protein, phosphotyrosine interacting with PH domain and leucine zipper 1)
- BPIFB1 (BPI fold containing family B member 1)
- C9orf72 (C9orf72-SMCR8 complex subunit)
- CACTIN (cactin, spliceosome C complex subunit)
- CD200 (CD200 molecule)
- CLEC12A (C-type lectin domain family 12 member A)
- COL3A1 (collagen type III alpha 1 chain)
- DAB2IP (DAB2 interacting protein)
- FADD (Fas associated via death domain)
- FCGR2B (Fc gamma receptor IIb)
- FOXP3 (forkhead box P3)
- GPER1 (G protein-coupled estrogen receptor 1)
- GPR108 (G protein-coupled receptor 108)
- GPS2 (G protein pathway suppressor 2)
- HLA-G (major histocompatibility complex, class I, G)
- HMOX1 (heme oxygenase 1)
- HOXA7 (homeobox A7)
- IL17D (interleukin 17D)
- IRAK3 (interleukin 1 receptor associated kinase 3)
- ITCH (itchy E3 ubiquitin protein ligase)
- LGR4 (leucine rich repeat containing G protein-coupled receptor 4)
- LILRA2 (leukocyte immunoglobulin like receptor A2)
- LILRB2 (leukocyte immunoglobulin like receptor B2)
- LILRB4 (leukocyte immunoglobulin like receptor B4)
- LRRC14 (leucine rich repeat containing 14)
- LYN (LYN proto-oncogene, Src family tyrosine kinase)
- MARCHF5 (membrane associated ring-CH-type finger 5)
- MC5R (melanocortin 5 receptor)
- MFHAS1 (multifunctional ROCO family signaling regulator 1)
- NFKBIL1 (NFKB inhibitor like 1)
- NLRP2B (NLR family pyrin domain containing 2B)
- NR1D1 (nuclear receptor subfamily 1 group D member 1)
- OTUD4 (OTU deubiquitinase 4)
- PDCD1 (programmed cell death 1)
- POMC (proopiomelanocortin)
- RAB7B (RAB7B, member RAS oncogene family)
- RNF115 (ring finger protein 115)
- RNF39 (ring finger protein 39)
- SEC14L1 (SEC14 like lipid binding 1)
- SMCR8 (SMCR8-C9orf72 complex subunit)
- SMPDL3B (sphingomyelin phosphodiesterase acid like 3B)
- SOX9 (SRY-box transcription factor 9)
- SPINK5 (serine peptidase inhibitor Kazal type 5)
- SQSTM1 (sequestosome 1)
- TARBP2 (TARBP2 subunit of RISC loading complex)
- TAX1BP1 (Tax1 binding protein 1)
- TICAM2 (TIR domain containing adaptor molecule 2)
- TLR6 (toll like receptor 6)
- TNFAIP3 (TNF alpha induced protein 3)
- TREM2 (triggering receptor expressed on myeloid cells 2)
- TRIM32 (tripartite motif containing 32)
- TSC22D3 (TSC22 domain family member 3)
- TSPAN6 (tetraspanin 6)
- TYRO3 (TYRO3 protein tyrosine kinase)
- WDR41 (WD repeat domain 41)
- YWHAE (tyrosine 3-monooxygenase/tryptophan 5-monooxygenase activation protein epsilon)
